Organism: Homo sapiens
Source: Enrichr library Rare Diseases AutoRIF ARCHS4 Predictions
Set type: genes associated with a disease
Resource: https://amp.pharm.mssm.edu/geneshot/

Genes (200):
A2M, ABCC2, ABCC6, ABCD1, ABCG8, ACP2, ACSL1, ACSL4, ACSM5, ADH6, AGFG2, AGT, AGXT, AHSG, ALB, ALDH4A1, AMBP, AMPD3, ANG, AOX1, APOA2, APOA5, APOB, APOC1, APOC2,
APOC4-APOC2, APOE, APOH, APOM, ARAP1, ARHGEF10L, ARHGEF11, ASGR1, ASGR2, ATRN, BCL3, BPIFB2, C1QA, C1QB, C1QC, C1R, C1RL, C1S, C2, C2orf72, C3, C4A, C4B, C4BPA, C4B_2,
C5, C8A, C8B, CCR5, CD163, CD68, CEBPB, CFB, CFI, CHMP4B, CHST15, COL27A1, CP, CPB2, CSF1R, CTDSP1, CTSB, CTSD, CTSH, CTSZ, CXCL16, CYP27A1, DUSP9, EPHX1, EPS8L2,
F11, F2, F5, F7, FABP1, FCGRT, FGA, FGB, FGFR4, FGG, FGL1, FMO5, FOSL2, FTCD, G6PC1, GAA, GAK, GCKR, GJB1, GK, GLYCTK, GPC3, GRINA, GRN, H6PD,
HGD, HGFAC, HLF, HNF4A, HNMT, HPD, HPN, HPR, HYAL1, ICAM1, IGF2, IGF2R, IGFBP1, IL13RA1, ITIH1, ITIH2, ITIH3, ITIH4, KCNQ1, KHNYN, LAMP1, LRP1, LRP5, MAN2B1, MAT1A,
MBL2, MGAT1, MLXIPL, MST1, MST1P2, MYO7A, NINJ1, NR1H4, NR5A1, NUCB1, OGFR, ORM1, ORM2, OSGIN1, PAH, PCK2, PCYT2, PFKFB3, PLG, POR, PPP6R2, PROC, PRODH2, PSAP, RP11-903H12.5,
RPS6KA3, RRBP1, RXRA, SBNO2, SDS, SEC16B, SELENOP, SEMA4G, SERPINA1, SERPINA11, SERPINA3, SERPINA4, SERPINA5, SERPINA7, SERPIND1, SERPINF1, SERPINF2, SERPING1, SIGLEC1, SIRPA, SLC12A4, SLC13A5, SLC15A3, SLC22A7, SLC2A2,
SLC38A3, SLC39A14, SLCO2B1, SMLR1, SNTB1, SPHK1, STAB1, TF, TGOLN2, TJP2, TM4SF5, TMBIM1, TMEM127, TMT1A, TNFAIP2, TNIP1, TNS3, TOM1, TPCN1, TYMP, UGT2B10, VSIG4, VTN, XXBAC-BPG116M5.17, ZSWIM8

Set: Atlanto-Axial Fusion
